Organism: Homo sapiens
Source: miEAA, miRTarBase mature

microRNAs (68):
- hsa-miR-1199-5p
- hsa-miR-1203
- hsa-miR-1224-5p
- hsa-miR-1255a
- hsa-miR-1255b-5p
- hsa-miR-125a-3p
- hsa-miR-1267
- hsa-miR-129-5p
- hsa-miR-1293
- hsa-miR-155-5p
- hsa-miR-186-5p
- hsa-miR-18a-3p
- hsa-miR-1913
- hsa-miR-1914-5p
- hsa-miR-3187-3p
- hsa-miR-323a-5p
- hsa-miR-324-3p
- hsa-miR-34a-5p
- hsa-miR-363-5p
- hsa-miR-3663-5p
- hsa-miR-367-5p
- hsa-miR-3672
- hsa-miR-378a-5p
- hsa-miR-3926
- hsa-miR-4423-5p
- hsa-miR-4435
- hsa-miR-4436b-3p
- hsa-miR-4483
- hsa-miR-452-3p
- hsa-miR-4524a-3p
- hsa-miR-4632-5p
- hsa-miR-4701-5p
- hsa-miR-4707-3p
- hsa-miR-4755-3p
- hsa-miR-4797-5p
- hsa-miR-495-3p
- hsa-miR-5007-5p
- hsa-miR-548s
- hsa-miR-5688
- hsa-miR-588
- hsa-miR-593-3p
- hsa-miR-6131
- hsa-miR-6134
- hsa-miR-615-3p
- hsa-miR-6501-5p
- hsa-miR-6735-5p
- hsa-miR-6745
- hsa-miR-6748-5p
- hsa-miR-6751-3p
- hsa-miR-6756-5p
- hsa-miR-6762-5p
- hsa-miR-6766-5p
- hsa-miR-6769a-5p
- hsa-miR-6769b-5p
- hsa-miR-6790-3p
- hsa-miR-6800-5p
- hsa-miR-6807-5p
- hsa-miR-6821-3p
- hsa-miR-6843-3p
- hsa-miR-6845-5p
- hsa-miR-6848-3p
- hsa-miR-6864-3p
- hsa-miR-6879-5p
- hsa-miR-744-3p
- hsa-miR-7843-5p
- hsa-miR-7854-3p
- hsa-miR-8055
- hsa-miR-93-3p

microRNA set: NUP62
